Organism: Homo sapiens
Source: DisGeNET, all sources
Class: Congenital Abnormality

Score 0.1 to 0.3 (3):
- KCNJ4 (potassium inwardly rectifying channel subfamily J member 4)
- EHMT1 (euchromatic histone lysine methyltransferase 1)
- SLC22A10 (solute carrier family 22 member 10 (gene/pseudogene))

Score below 0.1, mostly text-mined (48):
MTHFR TBX1 GATA6 GLRX MTHFD1 MTR NOS3 NPPA TGFB2 TYMS CHDH CHD7 CRKL DGCR DHFR EYA1 GATA4 GDF1 GCLC GSR GSTA3 GSTM3 HTC2 ISL1 MGST1
MTRR NNMT PTH RFC1 SIX1 SLC19A1 TBX2 TBX3 TCN2 TGFB1 HIRA VEGFA DGS2 REC8 CITED2 MED13L ZFPM2 HPGDS SLC50A1 SLCO6A1 GSTK1 MIR143 NPPA-AS1

Disease: Conotruncal defect
UMLS: C1853238
